hereditary neutrophilia
Danio rerio, Alliance of Genome Resources disease annotations

A leukocyte disease characterized by autosomal dominant inheritance of lifelong, persistent elevated neutrophil counts primarily consisting of segmented neutrophils that has material basis in heterozygous mutation in the colony stimulating factor 3 receptor (CSF3R) gene on chromosome 1p34.

Identifier: DOID:0090120
Parent terms: is a autosomal dominant disease; is a leukocyte disease
Evidence codes: IEA electronic annotation

Associated genes (1):
- csf3r (colony stimulating factor 3 receptor): implicated via orthology, IEA based on CSF3R (Hsa), Csf3r (Mmu)
